Compound: BENZO[D]ISOTHIAZOL-3-ONE
Species: Homo sapiens
Database: DGIdb

Targets (15):
- KAT2A (lysine acetyltransferase 2A): DTC
- MAPT (microtubule associated protein tau): DTC
- BAZ2B (bromodomain adjacent to zinc finger domain 2B): DTC
- KDM4A (lysine demethylase 4A): DTC
- RXRA (retinoid X receptor alpha): DTC
- WRN (WRN RecQ like helicase): DTC
- NFE2L2 (NFE2 like bZIP transcription factor 2): DTC
- THRB (thyroid hormone receptor beta): DTC
- NR1H4 (nuclear receptor subfamily 1 group H member 4): DTC
- CACNA1B (calcium voltage-gated channel subunit alpha1 B): DTC
- PLK1 (polo like kinase 1): DTC
- EHMT2 (euchromatic histone lysine methyltransferase 2): DTC
- APBA1 (amyloid beta precursor protein binding family A member 1): DTC
- AR (androgen receptor): DTC
- POLI (DNA polymerase iota): DTC
